GDP-Man:Man(2)GlcNAc(2)-PP-Dol alpha-1,6-mannosyltransferase activity
Mus musculus, Gene Ontology annotations

Catalysis of the reaction: an alpha-D-Man-(1->3)-beta-D-Man-(1->4)-beta-D-GlcNAc-(1->4)-alpha-D-GlcNAc-diphospho-di-trans,poly-cis-dolichol + GDP-alpha-D-mannose = an alpha-D-Man-(1->3)-[alpha-D-Man-(1->6)]-beta-D-Man-(1->4)-beta-D-GlcNAc-(1->4)-alpha-D-GlcNAc-diphospho-di-trans,poly-cis-dolichol + GDP + H+.

Identifier: GO:0102704
Parent terms: is a alpha-1,6-mannosyltransferase activity; is a GlcNAc(2)-PP-Dol mannosyltransferase activity
Aspect: molecular function
Evidence codes: IEA electronic annotation; ISO sequence orthology; ISS sequence or structural similarity

Genes annotated directly (1):
- Alg2 (ALG2 alpha-1,3/1,6-mannosyltransferase): enables, IEA; ISS; ISO
